Signaling by NOTCH2
Homo sapiens, Harmonizome dataset Reactome Pathways 2024

Link: https://reactome.org/PathwayBrowser/#/R-HSA-1980145
Set type: pathway
Association: protein-pathway associations from curated pathways
Measurement: association by literature curation

Genes (36):
- ADAM10 (ADAM metallopeptidase domain 10)
- APH1A (aph-1A gamma-secretase subunit)
- APH1B (aph-1B gamma-secretase subunit)
- CNTN1 (contactin 1)
- CREB1 (cAMP responsive element binding protein 1)
- DLL1 (delta like canonical Notch ligand 1)
- DLL4 (delta like canonical Notch ligand 4)
- EP300 (EP300 lysine acetyltransferase)
- FCER2 (Fc epsilon receptor II)
- GZMB (granzyme B)
- HES1 (hes family bHLH transcription factor 1)
- HES5 (hes family bHLH transcription factor 5)
- JAG1 (jagged canonical Notch ligand 1)
- JAG2 (jagged canonical Notch ligand 2)
- MAML1 (mastermind like transcriptional coactivator 1)
- MAML2 (mastermind like transcriptional coactivator 2)
- MAML3 (mastermind like transcriptional coactivator 3)
- MAMLD1 (mastermind like domain containing 1)
- MDK (midkine)
- MIB1 (MIB E3 ubiquitin protein ligase 1)
- MIB2 (MIB E3 ubiquitin protein ligase 2)
- NCSTN (nicastrin)
- NEURL1 (neuralized E3 ubiquitin protein ligase 1)
- NEURL1B (neuralized E3 ubiquitin protein ligase 1B)
- NOTCH2 (notch receptor 2)
- NOTCH2NLA (notch 2 N-terminal like A)
- NOTCH2NLB (notch 2 N-terminal like B)
- NOTCH2NLC (notch 2 N-terminal like C)
- PSEN1 (presenilin 1)
- PSEN2 (presenilin 2)
- PSENEN (presenilin enhancer, gamma-secretase subunit)
- RBPJ (recombination signal binding protein for immunoglobulin kappa J region)
- RPS27A (ribosomal protein S27a)
- UBA52 (ubiquitin A-52 residue ribosomal protein fusion product 1)
- UBB (ubiquitin B)
- UBC (ubiquitin C)
